Organism: Homo sapiens
Source: Harmonizome dataset GO Cellular Component Annotations 2015
Set type: cellular component

Genes (104):
- HSPA6 (heat shock protein family A (Hsp70) member 6)
- C4BPA (complement component 4 binding protein alpha)
- ACTA1 (actin alpha 1, skeletal muscle)
- C8A (complement C8 alpha chain)
- SERPINF2 (serpin family F member 2)
- APOA2 (apolipoprotein A2)
- SDCBP (syndecan binding protein)
- YWHAZ (tyrosine 3-monooxygenase/tryptophan 5-monooxygenase activation protein zeta)
- HPX (hemopexin)
- SLC2A1 (solute carrier family 2 member 1)
- PLG (plasminogen)
- ACSM1 (acyl-CoA synthetase medium chain family member 1)
- ZBTB38 (zinc finger and BTB domain containing 38)
- FCN3 (ficolin 3)
- ORM2 (orosomucoid 2)
- OAZ3 (ornithine decarboxylase antizyme 3)
- SERPING1 (serpin family G member 1)
- FGG (fibrinogen gamma chain)
- LGALS3BP (galectin 3 binding protein)
- HP (haptoglobin)
- HSPA8 (heat shock protein family A (Hsp70) member 8)
- INTS11 (integrator complex subunit 11)
- C1R (complement C1r)
- ANGPTL4 (angiopoietin like 4)
- CIB2 (calcium and integrin binding family member 2)
- POTEF (POTE ankyrin domain family member F)
- AHSG (alpha 2-HS glycoprotein)
- FGB (fibrinogen beta chain)
- TFRC (transferrin receptor)
- HBG2 (hemoglobin subunit gamma 2)
- C1QB (complement C1q B chain)
- A1BG (alpha-1-B glycoprotein)
- TF (transferrin)
- ANXA5 (annexin A5)
- APOL1 (apolipoprotein L1)
- C1QC (complement C1q C chain)
- ACTG2 (actin gamma 2, smooth muscle)
- KDM4D (lysine demethylase 4D)
- ITIH2 (inter-alpha-trypsin inhibitor heavy chain 2)
- TMPRSS13 (transmembrane serine protease 13)
- PROS1 (protein S)
- SERPINC1 (serpin family C member 1)
- F13A1 (coagulation factor XIII A chain)
- CLIC1 (CLIC family member 1)
- KRT1 (keratin 1)
- FCN2 (ficolin 2)
- VTN (vitronectin)
- ALB (albumin)
- AFM (afamin)
- BCHE (butyrylcholinesterase)
- ACTB (actin beta)
- C1S (complement C1s)
- AMBP (alpha-1-microglobulin/bikunin precursor)
- FN1 (fibronectin 1)
- PRSS1 (serine protease 1)
- HPR (haptoglobin-related protein)
- CPN2 (carboxypeptidase N subunit 2)
- APOE (apolipoprotein E)
- PSMC5 (proteasome 26S subunit, ATPase 5)
- TGFB1 (transforming growth factor beta 1)
- ITIH4 (inter-alpha-trypsin inhibitor heavy chain 4)
- ENG (endoglin)
- CFB (complement factor B)
- HBE1 (hemoglobin subunit epsilon 1)
- ITIH1 (inter-alpha-trypsin inhibitor heavy chain 1)
- CD5L (CD5 molecule like)
- HRG (histidine rich glycoprotein)
- ACTG1 (actin gamma 1)
- SERPINA3 (serpin family A member 3)
- C3 (complement C3)
- CFHR1 (complement factor H related 1)
- AGT (angiotensinogen)
- HBB (hemoglobin subunit beta)
- HSPA1L (heat shock protein family A (Hsp70) member 1 like)
- ITGA2B (integrin subunit alpha 2b)
- HBD (hemoglobin subunit delta)
- HSPA2 (heat shock protein family A (Hsp70) member 2)
- APOA5 (apolipoprotein A5)
- F2 (coagulation factor II, thrombin)
- EIF2A (eukaryotic translation initiation factor 2A)
- SLC4A1 (solute carrier family 4 member 1 (Diego blood group))
- GSN (gelsolin)
- PFN1 (profilin 1)
- CFHR3 (complement factor H related 3)
- FGA (fibrinogen alpha chain)
- JCHAIN (joining chain of multimeric IgA and IgM)
- CLU (clusterin)
- ACTC1 (actin alpha cardiac muscle 1)
- POTEE (POTE ankyrin domain family member E)
- GRIPAP1 (GRIP1 associated protein 1)
- A2M (alpha-2-macroglobulin)
- DNPEP (aspartyl aminopeptidase)
- CFH (complement factor H)
- C8G (complement C8 gamma chain)
- CP (ceruloplasmin)
- APOA1 (apolipoprotein A1)
- MSN (moesin)
- STOM (stomatin)
- C9 (complement C9)
- GC (GC vitamin D binding protein)
- KNG1 (kininogen 1)
- PON1 (paraoxonase 1)
- ORM1 (orosomucoid 1)
- APCS (amyloid P component, serum)

Set: blood microparticle
A phospholipid microvesicle that is derived from any of several cell types, such as platelets, blood cells, endothelial cells, or others, and contains membrane receptors as well as other proteins characteristic of the parental cell. Microparticles are heterogeneous in size, and are characterized as microvesicles free of nucleic acids. (Gene Ontology, GO_0072562)
Link: http://amigo.geneontology.org/amigo/term/GO:0072562
